Kinase: MLKL (mixed lineage kinase domain like pseudokinase)
Species: Homo sapiens
Database: KEA3, prePPI library
Content: binding partners predicted by PrePPI

Interacting proteins (103):
- ABL1 (ABL proto-oncogene 1, non-receptor tyrosine kinase)
- ABL2 (ABL proto-oncogene 2, non-receptor tyrosine kinase)
- ANAPC11 (anaphase promoting complex subunit 11)
- ATM (ATM serine/threonine kinase)
- AXL (AXL receptor tyrosine kinase)
- B2M (beta-2-microglobulin)
- BLK (BLK proto-oncogene, Src family tyrosine kinase)
- BMX (BMX non-receptor tyrosine kinase)
- BRAF (B-Raf proto-oncogene, serine/threonine kinase)
- BTK (Bruton tyrosine kinase)
- CASP8 (caspase 8)
- CDK1 (cyclin dependent kinase 1)
- CDK2 (cyclin dependent kinase 2)
- CSF1R (colony stimulating factor 1 receptor)
- CSK (C-terminal Src kinase)
- CSNK1G1 (casein kinase 1 gamma 1)
- CSNK1G2 (casein kinase 1 gamma 2)
- CSNK2A1 (casein kinase 2 alpha 1)
- EGFR (epidermal growth factor receptor)
- EIF2AK2 (eukaryotic translation initiation factor 2 alpha kinase 2)
- EPHA2 (EPH receptor A2)
- EPHB2 (EPH receptor B2)
- FES (FES proto-oncogene, tyrosine kinase)
- FGR (FGR proto-oncogene, Src family tyrosine kinase)
- FLT1 (fms related receptor tyrosine kinase 1)
- FYN (FYN proto-oncogene, Src family tyrosine kinase)
- GLG1 (golgi glycoprotein 1)
- GRK5 (G protein-coupled receptor kinase 5)
- GSK3B (glycogen synthase kinase 3 beta)
- HCK (HCK proto-oncogene, Src family tyrosine kinase)
- HIPK3 (homeodomain interacting protein kinase 3)
- HSPA8 (heat shock protein family A (Hsp70) member 8)
- IKBKE (inhibitor of nuclear factor kappa B kinase subunit epsilon)
- ILK (integrin linked kinase)
- IRAK1 (interleukin 1 receptor associated kinase 1)
- IRAK3 (interleukin 1 receptor associated kinase 3)
- IRAK4 (interleukin 1 receptor associated kinase 4)
- ITK (IL2 inducible T cell kinase)
- JAK1 (Janus kinase 1)
- JAK2 (Janus kinase 2)
- JAK3 (Janus kinase 3)
- KDM6B (lysine demethylase 6B)
- LCK (LCK proto-oncogene, Src family tyrosine kinase)
- LIMK1 (LIM domain kinase 1)
- LIMK2 (LIM domain kinase 2)
- LRCH3 (leucine rich repeats and calponin homology domain containing 3)
- LRRK1 (leucine rich repeat kinase 1)
- LRRK2 (leucine rich repeat kinase 2)
- LYN (LYN proto-oncogene, Src family tyrosine kinase)
- MAK (male germ cell associated kinase)
- MAP3K11 (mitogen-activated protein kinase kinase kinase 11)
- MAP3K20 (mitogen-activated protein kinase kinase kinase 20)
- MAP3K3 (mitogen-activated protein kinase kinase kinase 3)
- MAP3K4 (mitogen-activated protein kinase kinase kinase 4)
- MAP3K5 (mitogen-activated protein kinase kinase kinase 5)
- MAPK14 (mitogen-activated protein kinase 14)
- MARK2 (microtubule affinity regulating kinase 2)
- MARK3 (microtubule affinity regulating kinase 3)
- MINK1 (misshapen like kinase 1)
- MLKL (mixed lineage kinase domain like pseudokinase)
- MSN (moesin)
- NDUFB7 (NADH:ubiquinone oxidoreductase subunit B7)
- NEK7 (NIMA related kinase 7)
- NIM1K (NIM1 serine/threonine protein kinase)
- NMI (N-myc and STAT interactor)
- NTRK1 (neurotrophic receptor tyrosine kinase 1)
- OXSR1 (oxidative stress responsive kinase 1)
- PAK1 (p21 (RAC1) activated kinase 1)
- PAK2 (p21 (RAC1) activated kinase 2)
- PARP16 (poly(ADP-ribose) polymerase family member 16)
- PDPK1 (3-phosphoinositide dependent protein kinase 1)
- PDPK2P (3-phosphoinositide dependent protein kinase 2, pseudogene)
- PITPNA (phosphatidylinositol transfer protein alpha)
- PKN3 (protein kinase N3)
- PLK1 (polo like kinase 1)
- PRKAA1 (protein kinase AMP-activated catalytic subunit alpha 1)
- PRKCB (protein kinase C beta)
- PRKCD (protein kinase C delta)
- PRKD1 (protein kinase D1)
- PRKD2 (protein kinase D2)
- PRKD3 (protein kinase D3)
- PSKH2 (protein serine kinase H2)
- PTK2B (protein tyrosine kinase 2 beta)
- PXK (PX domain containing serine/threonine kinase like)
- RAD18 (RAD18 E3 ubiquitin protein ligase)
- RAF1 (Raf-1 proto-oncogene, serine/threonine kinase)
- RIPK1 (receptor interacting serine/threonine kinase 1)
- RIPK2 (receptor interacting serine/threonine kinase 2)
- RIPK3 (receptor interacting serine/threonine kinase 3)
- RPS6KA1 (ribosomal protein S6 kinase A1)
- RPS6KA3 (ribosomal protein S6 kinase A3)
- SHC1 (SHC adaptor protein 1)
- SNW1 (SNW domain containing 1)
- SRA1 (steroid receptor RNA activator 1)
- SRC (SRC proto-oncogene, non-receptor tyrosine kinase)
- STAT1 (signal transducer and activator of transcription 1)
- STK4 (serine/threonine kinase 4)
- SYK (spleen associated tyrosine kinase)
- THOC3 (THO complex subunit 3)
- TRIB3 (tribbles pseudokinase 3)
- TRIM21 (tripartite motif containing 21)
- YES1 (YES proto-oncogene 1, Src family tyrosine kinase)
- ZNF281 (zinc finger protein 281)
